# autosomal recessive limb-girdle muscular dystrophy type 2L

Organism: Caenorhabditis elegans
Source: Alliance of Genome Resources disease annotations
Evidence codes: IEA electronic annotation

An autosomal recessive limb-girdle muscular dystrophy that has material basis in homozygous or compound heterozygous mutation in the ANO5 gene on chromosome 11p14.

Associated genes (6):
- W02B3.7 (uncharacterized protein): implicated via orthology, IEA based on FKTN (Hsa)
- anoh-1 (Anoctamin): implicated via orthology, IEA based on ANO5 (Hsa), Ano5 (Mmu)
- T07D3.4 (Nucleotidyltransferase family protein;W02B3.4-like N-terminal domain-containing protein): implicated via orthology, IEA based on FKTN (Hsa)
- W02B3.4 (uncharacterized protein): implicated via orthology, IEA based on FKTN (Hsa)
- T07A5.1 (uncharacterized protein): implicated via orthology, IEA based on FKTN (Hsa)
- Y22D7AL.11 (W02B3.4-like N-terminal domain-containing protein): implicated via orthology, IEA based on FKTN (Hsa)

Identifier: DOID:0110284
Synonyms: anoctaminopathy; LGMD2L; limb-girdle muscular dystrophy type 2L
Parent terms: is a autosomal recessive limb-girdle muscular dystrophy
